Gene list: BIOCARTA_AKT_PATHWAY
Species: Homo sapiens
Database: MSigDB 2026.2.Hs, BioCarta pathways
Description: AKT Signaling Pathway. Many cell-surface receptors induce production of second messengers like PIP3, phosphatidylinositol 3,4,5-trisphosphate, that convey signals to the cytoplasm from the cell surface. PIP3 signals activates the kinase PDK1, 3-phosphoinositide-dependent protein kinase-1, which in turn activates the kinase AKT, also known as protein kinase B. Proteins phosphorylated by activated AKT promote cell survival. Phosphorylation of Ikappa-B kinase leads to activation of the transcription factor NF-kB to oppose apoptosis. Bad is a protein in the Bcl-2 gene family that opposes Bcl-2 to induce apoptosis. Phosphorylation of Bad by AKT blocks anti-apoptotic activity to promote cell survival. Similarly, phosphorylation of the protease caspase 9 or forkhead transcription factors by AKT block the induction of apoptosis by these factors. AKT promotes cell survival and opposes apoptosis by a variety of routes.

Members (22):
FOXO3, PIK3CG, FOXO1, IKBKG, FASLG, YWHAH, PIK3R1, GHR, HSP90AA1, CASP9, PIK3CA, PDPK1, NFKB1, PPP2CA, IKBKB, FOXO4, RELA, NFKBIA, AKT1, CHUK, GH1, BAD
